# carotene catabolic process

Organism: Canis lupus familiaris
Source: Gene Ontology annotations
Aspect: biological process
Evidence codes: IBA biological aspect of ancestor; IEA electronic annotation

The chemical reactions and pathways resulting in the breakdown of carotenes, hydrocarbon carotenoids.

Genes annotated directly (2):
- BCO2 (beta-carotene oxygenase 2): involved in, IBA; IEA
- BCO1 (beta-carotene oxygenase 1): involved in, IBA; IEA

Identifier: GO:0016121
Synonyms: carotene breakdown; carotene catabolism; carotene degradation
Parent terms: is a carotene metabolic process; is a terpene catabolic process
